Organism: Homo sapiens
Source: miEAA, GO Annotations indirect mature

microRNAs (48):
- hsa-let-7b-5p
- hsa-let-7i-5p
- hsa-miR-1-3p
- hsa-miR-125b-5p
- hsa-miR-1297
- hsa-miR-134-5p
- hsa-miR-1468-3p
- hsa-miR-146a-5p
- hsa-miR-146b-5p
- hsa-miR-16-5p
- hsa-miR-181b-2-3p
- hsa-miR-197-3p
- hsa-miR-21-5p
- hsa-miR-214-3p
- hsa-miR-26a-5p
- hsa-miR-26b-5p
- hsa-miR-3118
- hsa-miR-3136-5p
- hsa-miR-3167
- hsa-miR-324-5p
- hsa-miR-331-3p
- hsa-miR-335-3p
- hsa-miR-335-5p
- hsa-miR-3658
- hsa-miR-4279
- hsa-miR-4439
- hsa-miR-4465
- hsa-miR-4513
- hsa-miR-4659a-3p
- hsa-miR-4659b-3p
- hsa-miR-4694-3p
- hsa-miR-4698
- hsa-miR-4738-3p
- hsa-miR-4742-3p
- hsa-miR-498-5p
- hsa-miR-5003-3p
- hsa-miR-526b-5p
- hsa-miR-548g-3p
- hsa-miR-6077
- hsa-miR-630
- hsa-miR-6513-3p
- hsa-miR-6516-3p
- hsa-miR-6855-3p
- hsa-miR-6857-3p
- hsa-miR-7-5p
- hsa-miR-744-5p
- hsa-miR-876-5p
- hsa-miR-942-5p

microRNA set: lipopolysaccharide receptor complex (GO:0046696)
